# COPII-mediated vesicle transport

Organism: Rattus norvegicus
Source: Reactome, Enrichment Map gene sets
Note: members projected from human orthologs

Genes (67):
- Ankrd28 (ankyrin repeat domain 28)
- Areg (amphiregulin)
- Bet1 (Bet1 golgi vesicular membrane trafficking protein)
- Cd59b (CD59b molecule)
- Cnih1 (cornichon family member 1)
- Cnih2 (cornichon family AMPA receptor auxiliary protein 2)
- Cnih3 (cornichon family AMPA receptor auxiliary protein 3)
- Col7a1 (collagen type VII alpha 1 chain)
- Csnk1d (casein kinase 1, delta)
- Ctsc (cathepsin C)
- Ctsz (cathepsin Z)
- F8 (coagulation factor VIII)
- Folr1 (folate receptor alpha)
- Golga2 (golgin A2)
- Gorasp1 (golgi reassembly stacking protein 1)
- Gosr2 (golgi SNAP receptor complex member 2)
- Gria1 (glutamate ionotropic receptor AMPA type subunit 1)
- Lman1 (lectin, mannose-binding, 1)
- Lman1l (lectin, mannose-binding, 1 like)
- Lman2 (lectin, mannose-binding 2)
- LOC100909916 (trafficking protein particle complex subunit 2-like protein-like)
- Mcfd2 (multiple coagulation factor deficiency 2, ER cargo receptor complex subunit)
- Napa (NSF attachment protein alpha)
- Napb (NSF attachment protein beta)
- Napg (NSF attachment protein gamma)
- Nsf (N-ethylmaleimide sensitive factor, vesicle fusing ATPase)
- Ppp6c (protein phosphatase 6, catalytic subunit)
- Ppp6r3 (protein phosphatase 6, regulatory subunit 3)
- Preb (prolactin regulatory element binding)
- Rab1a (RAB1A, member RAS oncogene family)
- Rab1b (RAB1B, member RAS oncogene family)
- Sar1b (secretion associated, Ras related GTPase 1B)
- Scfd1 (sec1 family domain containing 1)
- Sec13 (SEC13, nuclear pore and COPII component)
- Sec16a (SEC16 homolog A, endoplasmic reticulum export factor)
- Sec16b (SEC16 homolog B, endoplasmic reticulum export factor)
- Sec22a (SEC22 homolog A, vesicle trafficking protein)
- Sec22b (SEC22 homolog B, vesicle trafficking protein)
- Sec22c (SEC22 homolog C, vesicle trafficking protein)
- Sec23a (SEC23 A, COPII component)
- Sec23ip (SEC23 interacting protein)
- Sec24a (SEC24 homolog A, COPII component)
- Sec24b (SEC24 homolog B, COPII component)
- Sec24c (SEC24 homolog C, COPII component)
- Sec24d (SEC24 homolog D, COPII component)
- Sec31a (SEC31 homolog A, COPII component)
- Sec31b (SEC31 homolog B, COPII component)
- Serpina1 (serpin family A member 1)
- Stx17 (syntaxin 17)
- Stx5 (syntaxin 5)
- Tbc1d20 (TBC1 domain family, member 20)
- Tfg (trafficking from ER to golgi regulator)
- Tgfa (transforming growth factor alpha)
- Tmed10 (transmembrane p24 trafficking protein 10)
- Tmed2 (transmembrane p24 trafficking protein 2)
- Trappc1 (trafficking protein particle complex subunit 1)
- Trappc10 (trafficking protein particle complex subunit 10)
- Trappc2 (trafficking protein particle complex subunit 2)
- Trappc2l (trafficking protein particle complex subunit 2L)
- Trappc3 (trafficking protein particle complex subunit 3)
- Trappc4 (trafficking protein particle complex subunit 4)
- Trappc5 (trafficking protein particle complex subunit 5)
- Trappc6a (trafficking protein particle complex subunit 6A)
- Trappc6b (trafficking protein particle complex subunit 6B)
- Trappc9 (trafficking protein particle complex subunit 9)
- Uso1 (USO1 vesicle transport factor)
- Ykt6 (YKT6 vesicular SNARE protein)

Identifier: 10185125
